1-alkyl-2-acetylglycerophosphocholine esterase activity
Pseudomonas aeruginosa PAO1, Gene Ontology annotations

Catalysis of the reaction: a 1-O-alkyl-2-acetyl-sn-glycero-3-phosphocholine + H2O = 1-O-alkyl-sn-glycero-3-phosphocholine + acetate + H+.

Identifier: GO:0003847
Synonyms: 1-alkyl-2-acetyl-sn-glycero-3-phosphocholine acetohydrolase activity; 2-acetyl-1-alkylglycerophosphocholine esterase activity
Parent terms: is a carboxylic ester hydrolase activity
Aspect: molecular function
Evidence codes: IBA biological aspect of ancestor

Genes annotated directly (1):
- PA1907 (hypothetical protein): enables, IBA
